Cell type: Myoepithelial cells, Breast
Species: Homo sapiens
Database: singleCellBase
Papers: Stromal cell diversity associated with immune evasion in Human triple-negative breast cancer
Tissue: Breast

Markers, PMID 32790115 (3):
- ACTA2 (actin alpha 2, smooth muscle)
- KRT5 (keratin 5)
- KRT14 (keratin 14)
